Organism: Candida tropicalis MYA-3404
Source: Gene Ontology annotations
Aspect: biological process
Further genes annotated only to more specific terms: 507
Evidence codes: IEA electronic annotation

Genes annotated directly: acts upstream of or within, IEA (4):
- FAS2 (trifunctional fatty acid synthase subunit)
- PPT2 (holo-)
- DPM2 (Dpm2p)
- LYS5 (holo-)

GO term: macromolecule biosynthetic process
The chemical reactions and pathways resulting in the formation of a macromolecule, any molecule of high relative molecular mass, the structure of which essentially comprises the multiple repetition of units derived, actually or conceptually, from molecules of low relative molecular mass.
Identifier: GO:0009059
Synonyms: biopolymer biosynthetic process; macromolecule anabolism; macromolecule biosynthesis; macromolecule formation; macromolecule synthesis
Parent terms: is a biosynthetic process; is a macromolecule metabolic process
Child terms with annotated genes: polysaccharide biosynthetic process (35); aminoglycan biosynthetic process (9); translation (155); translational elongation (13); glycoprotein biosynthetic process (37); gene expression (430); lipoprotein biosynthetic process (1); cell wall macromolecule biosynthetic process (29); nucleic acid biosynthetic process (204); protein biosynthetic process (155)
